Gene list: CEREBROSPINAL AB1-42 LEVELS IN MILD COGNITIVE IMPAIRMENT
Species: Homo sapiens
Database: Enrichr library GWAS Catalog 2025
Set type: genes mapped to variants associated with a trait
Resource: https://www.ebi.ac.uk/gwas

Genes (14):
TOMM40, NECTIN2, APOE, LGI1, ARK2N, FRA10AC1, APOC1, BCAM, APOC2, APOC4, ARK2C, RELB, CLPTM1, PDE6C
